Prurigo and Lichen
Homo sapiens, Enrichr library PheWeb 2019

Set type: genes mapped to variants associated with a trait
Resource: http://pheweb.sph.umich.edu/

Genes (29):
- MAGI2 (membrane associated guanylate kinase, WW and PDZ domain containing 2)
- AC027309.1
- ENSG00000196433
- LINGO2 (leucine rich repeat and Ig domain containing 2)
- AZIN1 (antizyme inhibitor 1)
- TUBA3C (tubulin alpha 3c)
- NTRK2 (neurotrophic receptor tyrosine kinase 2)
- ARHGAP10 (Rho GTPase activating protein 10)
- MTRNR2L12 (MT-RNR2 like 12 (pseudogene))
- BRINP1 (BMP/retinoic acid inducible neural specific 1)
- PLCG1 (phospholipase C gamma 1)
- CD109 (CD109 molecule)
- MKI67 (marker of proliferation Ki-67)
- C16orf96 (chromosome 16 open reading frame 96)
- ERBB4 (erb-b2 receptor tyrosine kinase 4)
- AKAP17A (A-kinase anchoring protein 17A)
- NUAK1 (NUAK family kinase 1)
- TARBP1 (tRNA guanosine 2 -O-methyltransferase TARBP1)
- GPC5 (glypican 5)
- CRYBB1 (crystallin beta B1)
- CD82 (CD82 molecule)
- AASDHPPT (aminoadipate-semialdehyde dehydrogenase-phosphopantetheinyl transferase)
- GABPA (GA binding protein transcription factor subunit alpha)
- PRKCE (protein kinase C epsilon)
- TTC14 (tetratricopeptide repeat domain 14)
- RP11-166B2.1
- MOAP1 (modulator of apoptosis 1)
- CNKSR3 (CNKSR family member 3)
- NCAPG2 (non-SMC condensin II complex subunit G2)
